positive regulation of fat cell proliferation
Rattus norvegicus, Gene Ontology annotations

Any process that activates or increases the rate or extent of fat cell proliferation.

Identifier: GO:0070346
Synonyms: positive regulation of adipocyte proliferation; positive regulation of adipose cell proliferation; up regulation of fat cell proliferation; up-regulation of fat cell proliferation; upregulation of fat cell proliferation
Parent terms: is a positive regulation of cell population proliferation; is a regulation of fat cell proliferation
Regulates: positively regulates fat cell proliferation
Child terms with annotated genes: positive regulation of brown fat cell proliferation (1); positive regulation of white fat cell proliferation (2)
Aspect: biological process
Evidence codes: ISO sequence orthology

Genes annotated directly (2):
- Fabp4 (fatty acid binding protein 4): involved in, ISO
- Pid1 (phosphotyrosine interaction domain containing 1): involved in, ISO

Further genes annotated to more specific terms (3):
- Fgf10 (fibroblast growth factor 10)
- Fgf16 (fibroblast growth factor 16)
- Vstm2a (V-set and transmembrane domain containing 2A)
